Organism: Homo sapiens
Source: GenCC gene-disease validity submissions

Genes (19):
- BMPR1A (bone morphogenetic protein receptor type 1A): moderate (autosomal dominant, PanelApp Australia) PMID:11381269
- BMPR2 (bone morphogenetic protein receptor type 2): limited (autosomal dominant, PanelApp Australia) PMID:33380512
- BUB1B (BUB1 mitotic checkpoint serine/threonine kinase B): moderate (autosomal recessive, PanelApp Australia) PMID:18548531 PMID:32716490
- DACH2 (dachshund family transcription factor 2): limited (autosomal dominant, PanelApp Australia) PMID:15459172
- DAZL (deleted in azoospermia like): moderate (autosomal dominant, PanelApp Australia) PMID:9288969 PMID:16884537
- DMC1 (DNA meiotic recombinase 1): strong (autosomal recessive, PanelApp Australia) PMID:18166824 PMID:29331980
- EIF4ENIF1 (eukaryotic translation initiation factor 4E nuclear import factor 1): moderate (autosomal dominant, PanelApp Australia) PMID:23902945 PMID:31810472
- FANCI (FA complementation group I): moderate (autosomal recessive, PanelApp Australia) PMID:38483614
- HELQ (helicase, POLQ like): moderate (autosomal dominant, PanelApp Australia) PMID:24005329 PMID:33095795
- KHDRBS1 (KH RNA binding domain containing, signal transduction associated 1): strong (autosomal dominant, PanelApp Australia) PMID:20881015 PMID:28938739
- NANOS3 (nanos C2HC-type zinc finger 3): moderate (semidominant, PanelApp Australia) PMID:24091668 PMID:25054146
- PGRMC1 (progesterone receptor membrane component 1): limited (autosomal dominant, PanelApp Australia) PMID:18782852 PMID:25246111
- POLR2C (RNA polymerase II subunit C): moderate (autosomal dominant, PanelApp Australia) PMID:29367954 PMID:34794894
- POLR3H (RNA polymerase III subunit H): moderate (autosomal recessive, PanelApp Australia) PMID:30830215 PMID:34794894
- POU5F1 (POU class 5 homeobox 1): limited (autosomal dominant, PanelApp Australia) PMID:21273125
- PRDM9 (PR/SET domain 9): strong (autosomal dominant, PanelApp Australia) PMID:34257419
- RAD51B (RAD51 paralog B): limited (autosomal recessive, Ambry Genetics)
- REC8 (REC8 meiotic cohesin complex component): moderate (autosomal recessive, PanelApp Australia) PMID:15515002 PMID:34707299
- ZNF483 (zinc finger protein 483): moderate (autosomal dominant, PanelApp Australia) PMID:38951643

Disease: primary ovarian failure
Identifier: MONDO:0005387
